Organism: Mus musculus
Source: Enrichr library MGI Mammalian Phenotype 2017
Set type: genes associated with a phenotype

Genes (15):
- Acer1 (alkaline ceramidase 1)
- Cd19 (CD19 antigen)
- Col1a1 (collagen, type I, alpha 1)
- Col3a1 (collagen, type III, alpha 1)
- Dsg4 (desmoglein 4)
- Egr1 (early growth response 1)
- Fbn1 (fibrillin 1)
- Flt4 (FMS-like tyrosine kinase 4)
- Hr (Hr, lysine demethylase and nuclear receptor corepressor)
- Mir126a (microRNA 126a)
- Rassf9 (Ras association (RalGDS/AF-6) domain family (N-terminal) member 9)
- Relb (Relb proto-oncogene, NFKB subunit)
- Scd1 (stearoyl-Coenzyme A desaturase 1)
- Socs2 (suppressor of cytokine signaling 2)
- Tnfaip3 (tumor necrosis factor, alpha-induced protein 3)

Gene list: MP:0001245 thick dermal layer
